Regulation of Immune Effector Process (GO:0002697)
Homo sapiens, Enrichr library GO Biological Process 2026

Set type: genes annotated to a Gene Ontology biological process
Resource: http://www.geneontology.org/

Genes (16):
C1QBP CR1L C4BPA SUSD4 S100A9 C4BPB IL27 BATF C3 CD59 CFH JUNB CD5L PHB2 FCGR2B CD55
